GO term: abducens nucleus development
Species: Danio rerio
Database: Gene Ontology annotations
Description: The process whose specific outcome is the progression of the abducens nucleus over time, from its formation to the mature structure.
Identifier: GO:0021742
Parent terms: is a neural nucleus development; part of pons development
Aspect: biological process
Evidence codes: IMP mutant phenotype

Genes annotated directly (2):
- mafba (MAF bZIP transcription factor Ba): acts upstream of or within, IMP PMID:30089266
- gli1 (GLI family zinc finger 1): acts upstream of or within, IMP PMID:10331983
